PMC5263239-mmc2.xls-Overlaps-Gene Common To Spreading MLL-AF4 In SEM And Guenther Et Al MLL-AF4 In SEM 53 KMT2A
Homo sapiens, Enrichr library Rummagene transcription factors

Study: PMC5263239
Set type: gene sets mined from supplementary tables of open-access papers
Resource: https://rummagene.com/

Genes (53):
ADAM10, ARID1B, ATP8B4, BCL2, CACNB4, CAMK2D, CDK6, CHD2, CPEB2, CTBP2, DGKD, EBF1, ELOVL6, ERG, FLT3, FUT4, GNAQ, HIPK3, HIVEP2, HMGA2, HNRNPF, IGF1R, JMJD1C, KLRC4-KLRK1, KLRK1,
MEF2C, MEIS1, PAN3, PDE4DIP, PPP2R5C, PROM1, PTPRR, REEP3, RHOH, RUNX2, SENP6, SPEN, SPN, SUPT3H, SYK, TAPT1, TASL, TBC1D14, TGFBR2, TNRC18, TPD52, TRHDE, TSC22D2, UBASH3B, ZC3H12C,
ZCCHC7, ZEB2, ZMYND8
